Gene list: Mouse 284 CA1
Species: Mus musculus
Database: Enrichr library Allen Brain Atlas 10x scRNA 2021
Set type: marker genes of a cell type
Resource: https://portal.brain-map.org/

Up-regulated or higher (309):
Mia3, Cspp1, Capn7, Fam98b, Surf4, Cyfip1, Pcdh1, Rnf128, Prpf40a, Dnal1, Polr1f, Fam20b, Nhsl1, Ksr1, Pakap, Ift38, Porcn, Gm38393, Arhgap15, Shtn1, Pik3c2a, Srsf10, Skil, Dnah9, Tug1,
Ube2a, Yipf5, C2cd3, Brd9, Usf1, Eftud2, Rpl36al, Mtfp1, Cblb, Eef1b2, Polr3f, Lats1, Git1, Chst2, Sfswap, Zfp280d, Ino80dos, Syt3, Rnft1, Gm44151, Nup93, Rbbp7, Unc5a, Traf3ip2os1, Lemd3,
Acss1, Chrd, Ube2q1, Pmm1, Mboat2, Abhd17c, Yme1l1, Sh3bp5, Jph1, Sf1, Rnf19a, Rnf145, Susd6, Map2k6, Fkbp5, Trmt11, Nexmif, Pex3, Lix1l, Nat14, Supt6, Runx2, Rmnd5a, Sgce, Fam120b,
Efna3, Mmd2, Ankrd10, Ccdc148, Mzf1, Lrrn2, Scaf4, Ints6, Slc4a7, Magee1, Slc44a1, Taf2, Cdc16, Mga, Usp31, Thoc2, Ccnl2, Kbtbd11, Ppm1g, Fndc4, Wapl, Vhl, Armh4, Senp7, Clmn,
Wdr37, Nme5, Rps6kb2, Tsc2, Fbxo8, Tor1b, Nudt16l1, Chordc1, Prr12, Inpp5b, Armcx3, Sipa1l3, Thrap3, Chd8, Chd4, Csnk2a1, Dstyk, P4ha1, Ipo5, Zfp263, Plch2, Psmc4, Zfp91, Ric1, Mcmbp,
Morc2a, Plxna1, Tmed7, Camta2, Slc9a1, Letm1, Ubr4, Zng1, Mettl23, Fcho2, Rbm7, Catspere2, Ankrd28, Exosc10, Lin7c, Cops3, Med14, Amfr, Clptm1, Derl1, Slitrk4, Ist1, Nup214, Shisa7, Vstm2b,
Lmtk3, Hectd2, Gpbp1, Med24, Rab2b, Mib2, Msl2, Phf20, Ehmt1, Snd1, Naa15, Rasl11b, Zmym2, Zc3h12b, Lrig2, Sh3rf1, Ccdc106, Smarcad1, Clvs2, Snrnp40, AI314180, Ppib, Zcchc14, Ep400, 2900026A02Rik,
Tia1, Uxs1, Ahdc1, Zdhhc23, Slc6a15, Garem1, Slc9a2, Ranbp10, Clk1, Trim24, Cttn, Yipf4, Bzw2, Tmem127, Cbfa2t3, Socs2, Ar, Elovl4, Zfp260, Pex1, Ago1, Ccdc93, Itga4, Hmbox1, Suds3, Zfp207,
Zfp445, Slc71a2, Trir, Ripor1, Top2b, Kbtbd7, Zranb1, Gpr155, Decr2, Mapkapk2, Ubald2, Hunk, Macroh2a1, Immp2l, Asphd2, Mief1, Pcmtd2, Lrrn1, Wscd2, Med13, Smarca4, Mindy3, Crebzf, Uhrf2, Kdelr1,
Cdc40, Ppfia1, Ppp4r4, Hook1, Itga8, Bcr, Arhgef28, Kpnb1, Tmem59l, Inafm2, Nt5dc3, Znrf2, Fubp3, Wdr44, Thsd4, Stx5a, Icam5, Slc39a11, Picalm, GM26835, Fam220a, Faah, Vcp, Ulk4, Zfp426,
Myef2, Exosc7, Zfp120, Ror1, Ubac2, Paqr9, Snrpd1, Dync2h1, Usp45, Dad1, Slc9a4, Gna11, Slmap, Ncbp1, Lrrc58, Sowaha, Zfp938, Carf, Yipf1, Rasa1, Fbn2, Dhx30, Junb, Dyrk2, Tmem63b,
Zfp532, Spink8, Galnt1, Phip, Cryl1, Asxl3, Sh3glb1, Cdc14b, Xrn2, 2410002F23Rik, Tsc1, Fam13c, C230057M02Rik, Sptb, Sgk1, Tpst2, Vps26b, Ubn1, Usp5, Kcnc3, Wdr1, Spata6l, Chic2, Entpd6, Zbtb20,
Snx1, Arel1, Ddx42, Lztfl1, Spaca6, Arhgef25, Plpp6, Bltp2

Down-regulated or lower (14):
- Dock3 (dedicator of cyto-kinesis 3)
- Dpp10 (dipeptidylpeptidase 10)
- Etl4 (enhancer trap locus 4)
- Gria4 (glutamate receptor, ionotropic, AMPA4 (alpha 4))
- Hecw1 (HECT, C2 and WW domain containing E3 ubiquitin protein ligase 1)
- Hecw2 (HECT, C2 and WW domain containing E3 ubiquitin protein ligase 2)
- Kcnb2 (potassium voltage gated channel, Shab-related subfamily, member 2)
- Magi1 (membrane associated guanylate kinase, WW and PDZ domain containing 1)
- Marcks (myristoylated alanine rich protein kinase C substrate)
- Mef2c (myocyte enhancer factor 2C)
- Ncald (neurocalcin delta)
- Pam (peptidylglycine alpha-amidating monooxygenase)
- Pdxp (pyridoxal (pyridoxine, vitamin B6) phosphatase)
- Prkacb (protein kinase, cAMP dependent, catalytic, beta)
